# ZNF669 (zinc finger protein 669)

Organism: Homo sapiens
Source: ChEA3 tissue library, osteoblast
Content: genes co-expressed with the factor in samples of this tissue

Co-expressed genes (300):
GDI2, ZPR1, CYB5R4, COX18, GLRX5, SMAD2, NRSN1, ZRANB3, INSL6, CDKAL1, ZNF562, AP5S1, RAD51D, EFCAB12, AFG2A, MTPAP, CIAO2AP1, ARHGAP15, ACSBG1, ZNF124, CD6, NDUFB9P1, RP11-226E21.4, ASPA, SPCS1,
CCDC169, H2BC7, HMGB1P23, AFG1L, CC2D2B, FAM227B, DIPK2B, MEGF11, EFCAB3, RP11-386I23.1, RP11-1023L17.2, ZBTB3, ELOA3P, MRPS21P7, CXCR3, ADAM32, ZNF557, FBXO15, EIF2A, RP11-467I20.4, TAC4, ZNF385C, RP11-124L9.2, PCCA, FGF13,
ANKRD36BP2, CTD-2017C7.3, PPEF2, EYS, DNM1P51, EIF1AD, ZNF788P, RP11-384L8.2, ZNF675, PLLP, MCPH1, ZFAT, RP11-320P11.1, CCL16, H2AC11, RP11-455G16.1, DNAJC19P6, ANKUB1, ERVW-1, KLHL8, NOTCH2NLA, GNL3L, PHF3, RP11-452D2.2, IGFL4,
RP5-1063M23.3, USP3, RP11-749H20.3, SLC1A6, PDE6A, RPP14, ERVFRD-1, ZNF483, H3C10, LCLAT1, PCDHGA8, FEM1A, CTD-2179L22.1, CSMD3, SFXN2, PEX26, ZSWIM1, UIMC1, FYB2, AP002962.1, ACSM2A, SLC22A25, SRFBP1, STXBP4, KCNV1,
SCLT1, BRIX1, HTR3B, H2AC14, FCRL5, NCMAP, HSPBAP1, RP11-98J23.1, DIP2C-AS1, PLEKHG6, ADGRG2, H2AC17, YBX1P7, H2BC15, H2AC8, LHFPL5, RP11-9J18.1, PCDHGB8P, AP3B2, SULT1C5P, AC008072.1, PPARGC1B, INSIG1, AC011242.5, MPPED2,
MARCKSL1P2, SLC28A2, TAS2R13, ANXA13, HMOX2, ZSCAN2, ZNF286A, ZNF426, SLC25A51, SNAI3, HTRA4, KAT7, CTCFL, PCYT2, H1-2, ZNF850, RP11-486G15.1, PATE4, GPR137C, H3C15, H3C14, RP1-27C22.1, H3C3, SYAP1, LRATD1,
RP11-17E4.1, COX5BP3, GAN, H3C11, H4C3, ZNF595, H1-5, ZNF480, TTC7B, PKD2L2, ITK, DPH6, ZNF19, GTF2IP7, PLCG2, RP11-768G7.1, IGSF6, ANKRD30BL, ZNF670-ZNF695, SPATA6L, ADH4, POU5F2, H1-4, ZNF415P1, TBC1D31,
ZNF200, MAPK9, ZNF121, GOLGA2P5, CFAP69, SMG1P4, ZNF829, FAM204A, HMGN1P12, H4C11, ZNF442, ANKRD20A19P, CTC-527H23.1, ZNF250, ANKLE1, H4C13, RP1-34B20.21, RP11-974F13.5, C4BPB, MOCS3, H2BC18, DELEC1, STK31, FADS1, TRAPPC3L,
C10orf53, RP11-21M7.2, EVI2A, HBS1L, CTB-159G17.4, VNN3P, FNIP1, H2AC16, CTD-2542C24.9, SERPINA10, RIMBP3C, CNTLN, H2AC12, H2AC19, RP11-288K12.1, GABPB1, TPH2, RP11-1J11.1, RPS2P44, SLC25A47P1, RP11-201O14.1, TRAF3IP3, H2BC13, H2BC3, ZNF429,
CDH5, APOL4, RP5-916O11.3, AC005086.3, CHP2, SCD, OTUD4P1, ZNF765, SNRPGP18, WDR89, AKR1B15, NIP7P3, ASB4, EIF4E2P1, H2BC10, RP11-182I10.2, SLCO4C1, DDI1, PLA2G7, RSU1P3, ADGRF1, H2AC13, NDUFS1, UGT1A1, RP11-14J16.1,
H2AC21, H3C2, MTRFR, H2AC4, DNAH7, MRPS30, RP1-102G20.4, LRRC37A15P, RP11-252A24.2, TMEM213, RP11-613M10.8, AP000857.2, RPS3AP42, OR3D1P, RPS26P5, AC083875.2, TTLL5, TRAPPC2P2, NFU1P2, AL358113.1, RSRC1, ENPP7P1, RP11-15J10.8, AC093084.1, RP11-430H12.2,
AC096921.2, LCORL, SUMO2P8, FHIP1A, TEX9, LDLR, RP11-673D15.7, TMEM14EP, ONECUT3, CHCHD2P11, RDH16, RP11-277I20.2, H4C6, SLC60A2, RP11-346C16.6, CTD-2008O4.1, RP11-193I22.2, TAS2R30, H4C4, CHCHD4P5, GUSBP2, SAR1A, HSBP1P1, RICTOR, AC004945.1
